Organism: Homo sapiens
Source: miEAA, GO Annotations indirect mature

microRNAs (77):
- hsa-miR-27a-3p
- hsa-miR-181d-5p
- hsa-miR-3689d
- hsa-miR-6808-5p
- hsa-miR-125a-3p
- hsa-miR-26b-5p
- hsa-miR-24-3p
- hsa-miR-193b-3p
- hsa-miR-128-3p
- hsa-miR-3155a
- hsa-miR-500b-3p
- hsa-miR-192-5p
- hsa-miR-335-5p
- hsa-miR-23c
- hsa-miR-3942-3p
- hsa-miR-182-5p
- hsa-miR-512-5p
- hsa-miR-3681-3p
- hsa-miR-7854-3p
- hsa-miR-15a-5p
- hsa-miR-26a-5p
- hsa-miR-6501-3p
- hsa-miR-610
- hsa-miR-6851-5p
- hsa-miR-215-5p
- hsa-miR-510-5p
- hsa-miR-3614-5p
- hsa-miR-21-5p
- hsa-miR-378a-5p
- hsa-miR-20b-5p
- hsa-miR-940
- hsa-miR-498-5p
- hsa-miR-4465
- hsa-miR-146a-5p
- hsa-miR-6893-5p
- hsa-miR-6516-5p
- hsa-miR-34b-3p
- hsa-miR-4760-3p
- hsa-miR-6872-3p
- hsa-miR-23b-3p
- hsa-miR-186-5p
- hsa-miR-4762-5p
- hsa-miR-455-3p
- hsa-miR-34a-5p
- hsa-miR-4262
- hsa-miR-6499-3p
- hsa-miR-7160-5p
- hsa-miR-99b-3p
- hsa-miR-130a-5p
- hsa-miR-483-3p
- hsa-miR-4722-5p
- hsa-miR-181c-5p
- hsa-miR-23a-3p
- hsa-miR-216a-3p
- hsa-miR-124-3p
- hsa-miR-3929
- hsa-miR-4768-3p
- hsa-miR-493-3p
- hsa-miR-10b-5p
- hsa-miR-6802-3p
- hsa-miR-4478
- hsa-miR-4649-3p
- hsa-miR-1297
- hsa-miR-181a-5p
- hsa-miR-4254
- hsa-miR-16-5p
- hsa-miR-27b-3p
- hsa-miR-4704-3p
- hsa-miR-484
- hsa-miR-181b-5p
- hsa-miR-4726-3p
- hsa-miR-506-5p
- hsa-miR-619-3p
- hsa-miR-6500-3p
- hsa-miR-3155b
- hsa-miR-490-3p
- hsa-miR-212-3p

microRNA set: BRCA1-B complex (GO:0070532)
